Organism: Homo sapiens
Source: Gene Ontology annotations
Aspect: molecular function
Evidence codes: IBA biological aspect of ancestor; IEA electronic annotation; IMP mutant phenotype

Genes annotated directly (2):
- MUTYH (mutY DNA glycosylase): enables, IBA
- OGG1 (8-oxoguanine DNA glycosylase): enables, IMP PMID:10987279; IEA; IBA

GO term: 8-oxo-7,8-dihydroguanine DNA N-glycosylase activity
Catalysis of the removal of 8-oxo-7,8-dihydroguanine bases by cleaving the N-C1' glycosidic bond between the oxidized purine and the deoxyribose sugar.
Identifier: GO:0034039
Synonyms: 8-oxoG DNA N-glycosylase activity
Parent terms: is a oxidized purine nucleobase lesion DNA N-glycosylase activity
